Organism: Homo sapiens
Source: Enrichr library COVID-19 Related Gene Sets 2021
Set type: gene sets from coronavirus studies: infection signatures, host interactors and screen hits
Resource: https://maayanlab.cloud/covid19/

Genes (465):
ABCC5 ABHD12 ABHD5 ABRA ABTB2 ACTR10 ADAM19 ADAMTS13 ADAMTS18 ADIPOR1 ADORA2A ADORA2B AGER AGO3 AHSP AKT1S1 AKTIP AMD1 AMFR AMMECR1L AMPD2 ANKRD2 ANKZF1 ANO10 APBB3
APC APPL2 AQP1 ARAP3 ARHGAP29 ARHGEF16 ARHGEF7 ARID3B ARL17A ARNT ARRDC4 ARSG AS3MT ASB14 ASH1L ATG9A ATOSA ATP7A ATXN2L B3GALNT1 BBC3 BCORL1 BEND7 BNIPL BPI
BRD10 BSDC1 BTBD9 BTG1 BTG2 BTN2A2 C2CD2L CA1 CA5B CASS4 CBX7 CCDC17 CD300LB CDK19 CDKL1 CDS2 CEP120 CERK CFL2 CGA CHFR CHST2 CKLF CLEC17A CLEC4E
CLMP CMTM2 CNR2 CNTNAP1 COBLL1 COCH COL15A1 COL18A1 COL4A4 COL8A2 CORO6 CPD CPSF4 CREBL2 CRYBA1 CTSG CTSK CUL3 CXCR4 CYB561D1 CYB5R1 CYP2D6 CYP4F3 DALRD3 DCUN1D1
DDIT4 DDX6 DEDD2 DEF8 DEFA3 DENND2A DEPDC5 DHTKD1 DLG4 DNASE1L2 DOCK3 DPY19L3 DSTYK DVL1 EBLN2 EIF3L EIF4ENIF1 ELOVL5 EML6 EPOR ERF ERGIC1 EYA3 EZH1 FAM13A
FAM149B1 FAM193A FAM43A FANCC FBRSL1 FBXL20 FBXO33 FCGBP FGGY FHL1 FIS1 FKRP FNBP1L FOXJ2 FOXO4 GABARAPL1 GADD45A GALNT1 GDF15 GDPD3 GFOD2 GID4 GIGYF1 GNMT GPCPD1
GPR160 GPR27 GPRASP3 GPSM1 GUCD1 HAUS8 HBB HECW2 HEXIM1 HEXIM2 HIC2 HOMER3 HOPX HOXA4 HTRA4 HYAL1 HYAL3 ICAM4 IFT57 IFT80 IGF2BP3 IL1R2 IL33R INPP5A IP6K1
IRS2 ITCH ITLN1 ITPRIP IVNS1ABP JUN KAT2B KATNBL1 KBTBD7 KDM4B KDM5B KDM6B KIAA1549L KIF1B KIF21B KIT KLC2 KLC4 KLF9 KLHL22 KLHL36 KLHL7 KPNA6 LAMA5 LENG8
LMAN2L LMTK1 LPAR2 LPCAT1 LRCH4 LRRC4 LRSAM1 LYSMD1 MAN1C1 MAP3K15 MAPK8IP3 MAPKBP1 MCU MECP2 MEGF11 MEPCE MGME1 MICU1 MIER2 MINK1 MKNK2 MLANA MLLT3 MLXIP MME
MMP1 MMP10 MOGS MPZ MSL2 MSRB3 MST1 MTCH1 MTMR7 MXI1 MYADM MYL4 MYNN MYO19 NCR3 NDST2 NFATC1 NFKBID NGRN NHLRC2 NISCH NKD2 NLRX1 NPFF NPRL3
NR4A3 NUDT4 NUMA1 NUP43 NXF1 OGT OLFM4 OLIG1 ORC4 ORM1 P4HTM PAFAH2 PAQR3 PATL2 PBX4 PDZD8 PELI2 PEX6 PGA4 PGAP1 PGD PHF12 PHOSPHO1 PI16 PID1
PIGM PIK3R1 PITPNC1 PLA2G6 PLB1 PLCB2 PLEKHG3 PLEKHM3 PLK3 PNPLA2 PNPLA7 POMT1 POU6F1 PPL PPM1A PPM1H PPP1R15B PPP1R37 PRAM1 PRDM5 PRDM8 PRIMA1 PRKAB2 PRPF39 PRPSAP2
PRTN3 PSKH1 PTAR1 PURB PXK PXT1 RAB2B RALGPS2 RANBP10 RARG RASD1 RBFA RBM23 RBM33 RC3H1 RCOR3 RELL1 RGL2 RHOB RHPN2 RIC3 RIC8B RMND5A RNF11 RNF41
RNF7 RNFT1 S100A3 S1PR4 SAP25 SEC61A2 SERINC4 SERPINE2 SESN2 SESN3 SETD4 SFT2D3 SHB SLC12A4 SLC12A5 SLC12A9 SLC16A6 SLC19A1 SLC24A1 SLC25A16 SLC25A29 SLC25A51 SLC2A12 SLC30A4 SLC35E3
SLC37A3 SLC4A1 SLC4A7 SMPD4 SNAPC4 SNN SOAT2 SPECC1 SPNS3 SRSF12 SRXN1 SSH1 ST6GAL1 STK17B STS SUFU SUGP2 SULF2 SZT2 TBC1D7 TCF20 TCP11L2 TECPR2 TEX2 TGFA
TGFBR1 TGFBR3 TGFBR3L THBS3 THSD1 TIGD7 TKTL1 TM7SF2 TMCC1 TMCC2 TMEM231 TMEM237 TMEM39B TMEM43 TMEM63B TMEM71 TNFRSF10A TNFRSF13B TNFSF14 TNNI3 TOM1L2 TP53INP1 TPCN1 TPD52L1 TPPP
TPRG1L TPRKB TPST1 TRIM45 TSC22D3 TSPAN16 TSPAN18 TSPAN33 TSPO2 TSTD1 TSTD3P TTC23 TUB TUBA4A TUBB4A UBE4B UHRF2 UIMC1 UNKL USP28 USP36 VASN VPS37B WBP1L WDFY2
WDPCP WDR19 WFIKKN1 WNK2 XYLT1 YOD1 YPEL2 ZBTB17 ZBTB18 ZBTB44 ZC3H10 ZCCHC7 ZER1 ZFYVE26 ZKSCAN3 ZMYND8 ZNF10 ZNF236 ZNF24 ZNF280B ZNF335 ZNF346 ZNF410 ZNF484 ZNF490
ZNF507 ZNF527 ZNF609 ZNF614 ZNF696 ZNF7 ZNF791 ZNF8 ZNF814 ZNF853 ZRANB1 ZSCAN2 ZSWIM4 ZSWIM8 ZZEF1

Gene set: Top 500 down genes for SARS-CoV-2 infection in Rhesus macaques at Group 3 dose in PBMCs at 2 DPI from GSE156701
Study: GSE156701
